# PMC2946283-1471-213X-10-98-S8.XLSX-Table S17 DOWN In iPS-BC Vs iPS-Unnamed 2

Organism: Homo sapiens
Source: Enrichr library Rummagene signatures
Set type: gene sets mined from supplementary tables of open-access papers
Resource: https://rummagene.com/

Labelled down (880):
AASS, AATF, ABHD17C, ACOT4, ACOT7, ACTN3, ADGRG2, ADGRV1, ADM, ADSL, ADSS2, AGPS, AGTRAP, AIF1L, AKIRIN1, ALDH1A3, ALDH7A1, ALG6, ALKBH8, ALPL, AMMECR1, ANAPC1, ANKRD16, ANKRD24, ANKRD35,
ANO10, APRT, AQR, ARG2, ARHGAP19, ARHGEF19, ARHGEF39, ARHGEF6, ARID3B, ARL2, ASF1B, ATIC, ATL3, ATRIP, AUNIP, AURKA, AURKB, B3GAT1, BAIAP2L2, BCCIP, BCL2L12, BEND3, BIRC5, BLM, BOLA2,
BOLA2B, BOP1, BORA, BRI3BP, BSG, BUB1, BUB1B, BUB3, C1GALT1, C1QBP, CA11, CA14, CABYR, CAD, CAMK2N2, CAMKMT, CAMKV, CARD11, CARHSP1, CASP3, CBS, CBX2, CCDC77, CCDC81, CCDC86,
CCKBR, CCM2L, CCNA2, CCNB2, CCNE1, CCNF, CCT3, CD24, CD320, CDA, CDC123, CDC20, CDC25A, CDC45, CDC50B, CDC7, CDCA2, CDCA3, CDCA5, CDCA7, CDCA8, CDKN3, CDT1, CEBPZ, CELSR3,
CENPA, CENPM, CENPN, CENPV, CENPW, CEP70, CFAP298, CFAP95, CHAF1A, CHCHD4, CHEK1, CHEK2, CHGA, CHST4, CHST5, CHST6, CHST7, CHTF18, CIP2A, CKB, CKMT1A, CKMT1B, CKS1B, CKS2, CLDN10,
CLDN23, CLDN6, CLDN7, CMBL, CNFN, CNIH2, CNMD, CNTN1, CNTNAP2, COA7, COBL, COCH, COL9A2, COQ2, COQ3, CORO1B, CORO2A, CPM, CPSF2, CPSF3, CPT1C, CRABP1, CRMP1, CSE1L, CTH,
CTPS1, CTSC, CUZD1, CXADR, CXCL5, CXCL6, CYB5R2, CYP26A1, CYP2S1, DAGLB, DARS2, DAXX, DBNDD1, DCLK1, DCPS, DCTPP1, DCUN1D5, DDIAS, DDIT4L, DDX25, DDX27, DDX39A, DEPDC1B, DFFA, DHCR24,
DHX33, DHX37, DIAPH2, DKC1, DLGAP5, DMKN, DNA2, DNAAF10, DNAJA4, DNAJB6, DNMT3B, DOCK2, DPH2, DPH6, DPP3, DPPA4, DRAXIN, DRD4, DSCC1, DTL, DTX2, DUSP23, DUT, EARS2, EBPL,
ECHDC2, ECHDC3, ECT2, EDNRB, EEF1E1, EIF3B, EIF4E3, EIF4EBP2, EIF5A, EIF5AL1, ELAVL2, ELMO1, ELOVL6, ELP4, ELP6, EMG1, ENO2, ENSA, ENTR1, EOMES, EPHA1, EPHB4, EPHX3, ERAL1, ERBB2,
ERCC6L, ESPL1, ESRP1, ETV4, EXO1, EXOSC3, EXOSC5, EXOSC7, F11R, FAAH, FABP5, FABP5P3, FAM124B, FAM162B, FAM184A, FAM234B, FANCD2, FAR2, FASTKD4, FBL, FBXO28, FCGBP, FCHO1, FEN1, FEZ1,
FGF17, FGF2, FGFR4, FHDC1, FHOD1, FKBP4, FLAD1, FLVCR1, FOXA3, FOXM1, FOXO1, FRAT2, FSD1, FXYD5, FZD5, G6PC3, GABRB3, GAL, GAL3ST3, GAP43, GARIN5A, GART, GATAD2A, GCDH, GCSH,
GDF3, GGCT, GINS2, GLDC, GLIPR1L1, GMDS, GNA14, GNG4, GPATCH4, GPC2, GPC4, GPM6B, GPR160, GPR19, GPRC5B, GPRIN1, GPRIN2, GPX1, GRAMD1A, GRB7, GRIK5, GRM4, GRPR, GRTP1, GRWD1,
GSTO2, GTF2E1, GTF2H4, GTPBP3, GUCA1A, GUCA1ANB-GUCA1A, HACL1, HAPLN3, HAS3, HAUS4, HAUS7, HEATR1, HELLS, HENMT1, HJURP, HLA-DOA, HMBS, HMGA1, HMGB2, HMGB3, HMGN5, HMMR, HNRNPAB, HROB, HSD11B2,
HSD17B4, HSP90AB1, HSP90AB3P, HSPA2, HSPA8, HSPE1, HTATIP2, HTR3A, HYLS1, ICMT, IDO1, IFITM1, IFITM3, IGFBP2, IGSF21, IGSF5, IL17RB, IMP3, IMPA2, INA, INAVA, INCENP, INTS13, IPO11, IPO4,
IQGAP2, IRF3, ITGA6, ITLN1, ITLN2, ITM2A, ITPK1, ITPR3, JADE1, JADE2, JARID2, KCND2, KCNG3, KCNK12, KCNQ2, KCNS1, KCNS3, KCTD14, KDF1, KHSRP, KIF15, KIF1A, KIF20A, KIF20B, KIF2C,
KIF4A, KIF4B, KIF5C, KIFC1, KIT, KLHDC4, KLKB1, KNOP1, KPNA2, KRTCAP3, KYAT1, L1TD1, L2HGDH, LAD1, LAMTOR4, LARP1B, LAS1L, LDB2, LFNG, LHFPL4, LHX1, LIG1, LIG3, LIN28A, LIN28B,
LINGO1, LMNB1, LMNB2, LPAR4, LPCAT1, LRAT, LRFN4, LRIG1, LRP8, LRR1, LRRN1, LSM12, LSM2, LSM4, LSM7, LYAR, LYPLA2, MAD2L2, MAP1S, MAP4K1, MAP4K2, MAP7, MAPK1, MAPK13, MARVELD3,
MASTL, MATK, MBD2, MCM10, MCM2, MCM3, MCM4, MCM5, MCM6, MCM7, MCUB, MEGF10, METTL13, MFHAS1, MGST1, MICA, MICB, MID1IP1, MIS18A, MIS18BP1, MIX23, MMP25, MND1, MOCOS, MOCS1,
MRE11, MRM3, MRPL11, MRPL12, MRPL2, MRPL23, MRPL42, MRPS30, MRPS9, MT1X, MT2A, MTA3, MTARC1, MTFP1, MTHFD1, MUTYH, MYB, MYO19, MYO5C, MYOZ3, NANOG, NANOGP1, NANOGP8, NARS2, NASP,
NAT10, NCAPD2, NCAPD3, NCAPG, NDC1, NELL2, NFE2L3, NHP2, NIF3L1, NLGN4X, NLGN4Y, NLN, NMB, NME3, NMI, NMRAL1, NMRK2, NMU, NOC3L, NODAL, NOL11, NOLC1, NOP16, NOP56, NOPCHAP1,
NPAS1, NPM3, NPTX2, NQO1, NQO2, NR2F6, NRIP3, NSMCE4A, NSUN5, NSUN5P2, NSUN7, NT5DC2, NTHL1, NTS, NUCLEOLIN, NUDT1, NUP107, NUP155, NUP205, NUP210, NUP35, NUP37, NUP93, NUSAP1, OCIAD2,
OGFOD1, OIP5, OLFM1, ORC1, ORC2, ORC6, OSBPL10, OSBPL1A, OTX2, OVOL2, OXCT2, P4HA1, PA2G4, PAGR1, PAICS, PAK1, PAK1IP1, PAPSS2, PARP1, PARPBP, PASK, PCK2, PCLAF, PCNX2, PCOLCE2,
PDCD2L, PDE9A, PDGFA, PDK3, PDZD4, PECR, PFAS, PFN1, PHC1, PHF11, PHF5A, PHGDH, PHLPP1, PIF1, PIM2, PIMREG, PIPOX, PITPNC1, PKMYT1, PLA2G3, PLAAT3, PLCH1, PLCXD1, PLEKHF1, PLK1,
PLK4, PLPP2, PLS1, PMAIP1, PNKP, PNPLA6, POC1A, PODXL2, POLA2, POLD1, POLE, POLE2, POLQ, POLR2D, POLR2I, POLR3G, POLR3K, POLRMT, POP7, POR, POU5F1, POU5F1B, PPAN, PPAN-P2RY11, PPAT,
PPM1B, PPM1E, PPM1G, PPP1CA, PPP1R14B, PPP1R1B, PPP1R35, PPP2R2B, PRDM14, PRELID1, PRIM1, PRIM2, PRKX, PRKY, PRMT1, PRMT3, PRODH, PRPS1, PRPS2, PRRC2A, PSAT1, PSIP1, PSMB8, PSME3, PSRC1,
PTPN6, PTPRF, PTPRZ1, PTTG1, PTTG2, PTTG3P, PUS1, PYCARD, PYCR2, PYM1, QPCTL, RAB17, RAB25, RAC3, RAD54L, RANBP1, RANGAP1, RAP1GAP2, RARRES2, RASL12, RBM14, RBM14-RBM4, RBM47, RBPJ, RCC2,
RCOR2, RECQL4, RESF1, RFC3, RFWD3, RGMA, RGS17, RHBDL3, RIDA, RITA1, RMI2, RMND5B, RNASEH2A, RND2, RNF125, RNF135, RNFT2, RNLS, RPA3, RPF2, RPL29, RPL34, RPL39L, RPL6, RPP21,
RPP40, RPRM, RPS21, RPS24, RPUSD3, RRAS2, RRS1, RTN4IP1, RUSC1, RUVBL1, S100A6, SAAL1, SACK1D, SALL2, SALL4, SAPCD2, SARS2, SBK1, SCAMP5, SCG3, SCG5, SCGB3A2, SCLY, SCNN1A, SELENOV,
SELENOW, SEMA4D, SEMA5B, SEMA6A, SEPHS1, SERF1A, SERF1B, SF3A3, SFRP2, SGO1, SH3GL2, SHMT2, SHPK, SIRT1, SIX4, SLC16A9, SLC18B1, SLC1A5, SLC25A29, SLC29A1, SLC33A2, SLC37A1, SLC39A1, SLC39A14, SLC44A1,
SLC45A3, SLC4A11, SLC5A6, SLC71A2, SLC7A3, SLC7A5, SLC7A8, SLCO2A1, SLIRP, SMARCD2, SMIM14, SMPDL3B, SNRNP40, SNRPA, SNRPB, SNRPF, SNRPN, SNTB1, SNURF, SORL1, SOX13, SOX17, SOX2, SOX21, SOX3,
SPC25, SPHK2, SPINT1, SPOUT1, SPSB2, SRD5A1, SRM, SRY, SS18L2, STC1, STEAP3, STIP1, STOML2, STRBP, STXBP2, SUV39H1, SYNE4, SYT6, TACC3, TAF15, TAF5, TALDO1, TAP1, TARS1, TBC1D16,
TCEA1, TCF3, TCF7L1, TCN2, TEAD4, TEDC2, TENT5B, TERF1, TESMIN, TEX10, TGS1, THOC3, THOC6, THY1, THYN1, TICRR, TIMCC, TIMELESS, TJP3, TK1, TKT, TLCD1, TMEM125, TMEM132B, TMEM145,
TMEM160, TMEM177, TMPRSS2, TMX1, TNFRSF8, TNPO3, TOMM40, TOP1MT, TOP2A, TPD52, TPST2, TPX2, TRAP1, TRERF1, TRIM28, TRIM6, TRIM71, TRIML2, TRIP13, TROAP, TSPAN33, TTF2, TTI1, TTK, TTLL12,
TTYH1, TUBA4A, TUBB, TUBB2A, TUBB2B, TUBG1, TXLNG, TYRO3, TYSND1, UBE2C, UBR7, UCHL1, UCK2, UCP2, UGT3A1, UGT3A2, UGT8, UNG, USP44, USP9X, UTF1, VAMP8, VARS1, VASH2, VIPR1,
VRK1, VRTN, WDCP, WDHD1, WDR12, WDR4, WDR62, WDR72, XRCC3, YBX2, ZC3HAV1, ZDHHC19, ZDHHC22, ZFP64, ZIC2, ZIC3, ZIK1, ZMYND19, ZNF267, ZNF280D, ZNF281, ZNF296, ZNF398, ZNF770, ZNF775,
ZNF836, ZNF841, ZSCAN10, ZWILCH, ZWINT

Study: PMC2946283
